Organism: Homo sapiens
Source: ChEA3 tissue library, liver
Content: genes co-expressed with the factor in samples of this tissue

Co-expressed genes (300):
WDR89, AASDHPPT, SUGT1, TYW3, RP5-1021I20.4, MGAT2, ALG10, C3orf38, THUMPD3, PRIM2, PGGT1B, CTB-20D2.1, SRP54-AS1, LRRC7, OBI1, RP11-204M4.2, TMEM260, PTEN, SMIM8, SETMAR, CUL5, ACOT6, SUGT1P3, SHQ1, RP11-262H14.11,
CCDC196, INSL6, PRPF18, DNAI4, API5, ANKRD18EP, ARMH4, RP11-815J4.6, TPTE2P5, KIF27, HLA-DPB2, TSTD3P, MNAT1, MRPS31P4, CREB1, PHB1P12, CDC40, ERCC8, CC2D2B, LRRC63, SPTLC1P1, BRMS1L, RPL7P32, STX17, METTL6,
SYNJ2BP, MRPS31P5, NKAPP1, RPS4XP16, SCG3, RXYLT1, SLC30A5, LRTM3, FDPSP3, ZNF518A, CEP164P1, DCP1A, EEF1DP3, NSUN3, SMG1P6, OR2C3, LILRA3, MRPL35, ZNF267, ZNF583, RP11-834C11.7, CASP8AP2, XXBAC-BPG181B23.6, OAZ3, AC007283.4,
C11orf97, RIOX1, NOL10, PARGP1, AC092798.2, C3orf86P, RGS9, AP002884.2, SAA2-SAA4, RAB11FIP2, RP11-553K23.2, UCHL3, HNRNPCP2, RP11-1036E20.7, SGO1, RP11-111F5.5, BMS1P4, ZNF19, MED6, NFATC3, MRPS31, SYNJ2BP-COX16, RP11-727A23.1, CHMP4A, AP5M1,
BMS1P2, RP11-611O2.3, MED4, FBXL13, RPL23AP53, CENPN, DNM1P51, NT5C1B, ANKRD18DP, RP11-15H20.8, RP11-146B14.1, SIGLEC22P, KIF9, UBXN8, SMAD1, DFFBP1, PARG, EAF1, SMIM2, PPP1R2, GPN1, AC092835.2, XX-CR54.1, SUGT1P1, PAX9,
MRPL35P3, RP11-206L10.8, AC004381.8, FXYD6-FXYD2, RNASE4, MED27, INHCAP, RPL23AP57, EXO5, PKD1L3, GNPNAT1, ZNF839P1, RP11-551L14.4, VDAC1P8, LINC00674, METTL15, ZNF101P2, LMOD2, RPL13AP7, AC023908.1, CIBAR1, ULK4P2, USP3, ERICH6, RBBP4P2,
GLUD1P3, UHRF2P1, RP11-98L12.2, LMAN1L, RP11-903H12.5, FTCDNL1, CLDN34, RP11-475I24.9, LCORL, VMA12, AC093642.5, TEX12, RP4-777O23.3, RP11-453E17.3, GJA9, RP3-454G6.2, GPR79P, ORC3, GTF2IP7, KRTAP5-11, API5P2, RP11-381O7.3, DNAJC27, BMS1P7, RP11-572F4.1,
RP3-465N24.5, TLCD4-RWDD3, RRN3P2, ZNF718, RP11-119J18.1, OSGEPL1, EEF1DP2, RP11-128B16.5, HCG27, ERICH2, RP11-467J12.4, C3orf80, RP11-27I1.4, LRRC8B, SPAAR, PCBP2P1, CWC15, RP11-177B4.1, OR7E29P, HMGN2P35, RP11-274B21.13, MRPS6P2, RP11-100G15.12, RP11-113D6.10, SEC22B,
ADAM20P1, MRPL35P2, ZNF845, OR5AK2, CCPG1, SLC25A52, RP5-1065J22.4, PSMB3P2, LINC00680, RPL13AP25, RP11-73B2.6, RP11-702H23.2, RP11-23J9.7, RNF2P1, CTD-2547E10.6, SCAMP1, GLUD1P2, FAM91A1, DNAAF4, AC243587.1, HMGN2P5, RP11-343C2.7, RPL13AP6, DPY19L4, CTC-250P20.2,
RP11-403I13.4, SEPTIN7P6, KIAA0040, PGA5, RPSAP41, MTHFD1P1, IFT70B, SENP8, RP11-50E11.2, NUTF2P2, GS1-114I9.3, AC007228.8, HNRNPA1P62, CH17-478G19.2, ENPP7P4, BP-2171C21.2, IQSEC3, ADRB3, ZSCAN5A, HAPSTR1, RP11-369J21.13, TMED6, RP11-212P7.1, HSPA14, LRRC74BNL,
MIPEPP3, FDPSP7, IMPA1P1, DNAJB13, AC007389.1, YTHDF3, RPL23AP51, RP11-55J15.2, ZNF705EP, RP11-574E24.3, GLUD1P6, RP11-84A14.6, RP11-605P22.1, CTD-2026D20.3, RP11-382B18.5, ARK2N, RP13-228J13.10, RP11-157L3.6, RPS21P4, RP11-1221G12.2, RP11-505K9.4, RP11-464D20.2, CCDC179, UBE2Q2P2, TEX21P,
GCSHP3, TUBAP4, WASHC2EP, TMF1, SMURF2P1, FADS2B, ST13P5, RP11-456N14.6, ZNRF2P2, INTS12, AC005779.2, RP11-104G3.2, AL365273.1, RPL23AP11, RP11-252A24.2, ADAM21, SAA1, RPL13P6, FAM86EP, RP11-343C2.9, AC213203.1, MUC22, BMS1P21, RP11-478C6.2, TRGV2

Transcription factor: MTERF1 (mitochondrial transcription termination factor 1)
